Organism: Homo sapiens
Source: ChEA3, ARCHS4 co-expression library
Content: the 300 genes whose expression follows the factor's most closely across public RNA-seq samples

Co-expressed genes (300):
ACBD3, SNRPGP7, AMER2, CCDC148, ST18, DOK5, POU3F3, ZCCHC4, ATP5F1AP2, CCDC74A, SLC6A15, SPICE1, RPL35AP31, ZNF33B, RSPO1, WNK3, CSPP1, ZNF589, ZCRB1, NREP, FZD3, CXADR, MORF4L1, POLR1C, MARCHF6,
SOX11, MAGI1, EBF2, VEPH1, PCDHB15, EYA2, ENAH, HDAC2, PHIP, FOXG1, STRBP, SLC16A9, CA14, MARCKS, DZIP3, SEC14L1P1, RNFT2, RAB1B, WSB1, TMSB15A, RAB35, SRP9, ROBO1, DNM2, FNBP1L,
RAB5C, RPL23AP58, JAKMIP2, TLN1, PTBP2, CDH2, ZNF532, ABI2, TUBA1A, SZRD1, FAM171B, SDF4, GSTA4, ISY1-RAB43, ANXA11, ZNF738, PPP6R1, ZNF286A, SNRPN, U2AF2, IGDCC4, CNTNAP2, UPF1, APH1A, MTA2,
RO60, TSPAN6, KHDRBS2, MYH9, BEND5, MSN, WDR1, LRRC59, AASS, RPAIN, STMN1, MYEF2, N4BP2, ZNF608, HNRNPL, TTC3, MOGS, TP53BP1, EHBP1L1, CHD7, ELF4, CIBAR1, MAGED4B, SOX4, ZDHHC5,
KLHL7, SALL2, NR6A1, BAZ2B, FAM120A, ZBTB7B, CBX5, PFN2, ZIC2, MAP1B, NOP9, IRAK1, DPYSL2, RCN2, PPP1R9B, ARHGDIA, TRIM2, MINK1, HNRNPUL1, TSC1, ZDHHC15, TIA1, RPS6KA4, NAA16, BLTP2,
PRPF19, AK3P3, STAT6, FAXC, PIEZO1, GNB2, SUPT6H, FBRS, ZNF250, LRRTM1, SBNO2, OGFR, MRPL42, SLC35F1, SUN2, AKT1, PFN1, CLUH, BEX4, CHPF2, ATXN7L3, LRRC49, FLII, HELLS, RUFY2,
SEC61A1, SH3BP5L, CHRFAM7A, EEF1D, MSANTD3-TMEFF1, PRKCSH, CBR4, DPYSL4, ANAPC2, PCNX3, EIF4G1, NUCB1, HIGD1A, CHRNA7, P4HB, MLLT11, RPGRIP1L, PKN1, MTCL3, TRIM25, LRP10, CAPNS1, PHF21B, SUGT1, ZNF253,
EFHD2, PCDHB2, CSRP2, CCDC90B, SEPTIN14P19, ZIC5, PLP2, GRK6, SEMA6A, RFX4, PNPLA6, OAZ1, LASP1, RSF1, EXTL2, SALL4, TMEM169, ZNF286B, MGAT1, CSK, RPS17P14, TAOK2, TMEM259, SPAG16, ELOVL6,
IFT81, GRK2, DEFB122, ESRRA, EIF4E, ZNF598, IQGAP1, RAPGEF1, ZNF43, PTGR2, TAP2, ICA1L, GANAB, HACD3, TCF4, SPAAR, SREK1IP1, IL17RD, CCNB1IP1, CHMP4B, CENPB, CYBA, TAGLN2, STK33, IPO5P1,
SEPTIN9, NACC1, HMGN3, NAE1, ALDH7A1, TCEAL7, TUBB2B, INPPL1, LAMP1, BEX1, ADNP, MAGED1, PRRC2A, ZNF292, THAP5P1, CSNK1G2, MYO1C, NOVA1, SYT14, KLF13, HDAC1, ACTN4, SART1, MTF2, RPL23AP42,
ZNF33A, PACSIN2, ZFHX4, RANBP17, ZNF93, DAAM1, MAP2, CAPZB, MVP, TBL1XR1, HSBP1, GNAI2, SSBP2, PLEKHM2, CEP70, PXN, TUB, SPATA33, TLE5, ANXA6, ZBTB8B, PES1, PAFAH1B2, BRD3, TGFBR2,
PPP1R18, KDM5C, SANBR, FIGN, SLITRK4, CORO1B, MAPKAPK2, ZC2HC1A, FANCL, SMARCD2, MBD2, NUDT11, PPP1R9A, LRCH2, KLF16, WDR81, KCNT2, REXO1, RPL36P19, PRKACA, CRMP1, FGF12, PACRGL, USP9Y, VASP

Transcription factor: ZNF334 (zinc finger protein 334)
